negative regulation of macroautophagy
Homo sapiens, Harmonizome dataset GO Biological Process Annotations 2025

Any process that stops, prevents, or reduces the frequency, rate or extent of macroautophagy. (Gene Ontology, GO_0016242)

Link: http://amigo.geneontology.org/amigo/term/GO:0016242
Set type: biological process
Association: gene-biological process associations from curated gene annotations
Measurement: association by literature curation

Genes (27):
AKT1, CLEC16A, FBXL4, FEZ2, HDAC6, LRRK2, LYPLA1, LZTS1, MTM1, MTOR, NRBP2, NUPR1, PHF23, PIK3CA, PINK1, PPTC7, QSOX1, RBX1, RUBCN, SCFD1, SEC22B, SMCR8, TMEM39A, TSC1, TSC2,
UBQLN4, USP36
